Organism: Schizosaccharomyces pombe
Source: PomBase single-locus phenotype annotations

Genes whose perturbation gives this phenotype (1):
- gcn5 (SAGA complex histone acetyltransferase catalytic subunit Gcn5): gcn5delta (deletion, Chromatin immunoprecipitation experiment) PMID:30573453

Phenotype: decreased histone H3-K14 acetylation at centromere outer repeat during vegetative growth
A cellular process phenotype observed in the vegetative growth phase of the life cycle in which acetylation of lysine at position 14 of histone H3 in centromere outer repeat regions occurs to a lower extent than normal.
Identifier: FYPO:0000967
Synonyms: decreased histone H3-K14 acetylation at centromere otr during vegetative growth; decreased histone H3-K14 acetylation at centromeric outer repeat region during vegetative growth; decreased histone H3K14 acetylation at centromere outer repeat during vegetative growth; reduced histone H3-K14 acetylation at centromere outer repeat during vegetative growth
Parent terms: is a decreased histone acetylation during vegetative growth; is a abnormal histone H3-K14 acetylation at centromere outer repeat during vegetative growth; is a decreased histone H3-K14 acetylation during vegetative growth
